GO term: telomere localization
Species: Bos taurus
Database: Gene Ontology annotations
Description: Any process in which a telomere is transported to, and/or maintained in, a specific location.
Identifier: GO:0034397
Synonyms: telomere localisation
Parent terms: is a chromosome localization
Child terms with annotated genes: telomere tethering at nuclear periphery (4); meiotic telomere clustering (2)
Aspect: biological process
Evidence codes: IBA biological aspect of ancestor; IEA electronic annotation

Genes annotated directly (1):
- KASH5 (KASH domain containing 5): involved in, IEA; IBA

Further genes annotated to more specific terms (4):
NUP98, NUP160, TERB1, TERB2
